Organism: Homo sapiens
Source: Enrichr library BioPlex 2017
Set type: proteins that physically interact with the named protein or belong to its complex
Resource: http://bioplex.hms.harvard.edu/

Genes (15):
- BCL7A (BAF chromatin remodeling complex subunit BCL7A)
- BCL7C (BAF chromatin remodeling complex subunit BCL7C)
- BHLHA15 (basic helix-loop-helix family member a15)
- CHCHD10 (coiled-coil-helix-coiled-coil-helix domain containing 10)
- CLEC3A (C-type lectin domain family 3 member A)
- FBL (fibrillarin rRNA 2'-O-methyltransferase)
- L3MBTL1 (L3MBTL histone methyl-lysine binding protein 1)
- LUC7L (LUC7 like)
- NEUROG3 (neurogenin 3)
- NOL9 (nucleolar protein 9)
- NUP50 (nucleoporin 50)
- SMARCC2 (SWI/SNF related BAF chromatin remodeling complex subunit C2)
- SMARCD1 (SWI/SNF related BAF chromatin remodeling complex subunit D1)
- SMARCE1 (SWI/SNF related BAF chromatin remodeling complex subunit E1)
- SS18 (SS18 subunit of BAF chromatin remodeling complex)

Set: PHF10
